Transcription factor: EOMES (eomesodermin)
Species: Homo sapiens
Database: ChEA3 tissue library, lymphatic
Content: genes co-expressed with the factor in samples of this tissue

Co-expressed genes (300):
CMC1, SH2D2A, KLRC4, KLRD1, KLRC3, RP11-1094M14.8, CST7, GZMK, TNFRSF9, RP11-686D22.10, TRGC2, DOC2GP, FYN, S1PR5, MYBL1, SLCO4C1, SAMD3, RUNX3, FCRL6, DTHD1, KIR2DL5A, SYTL3, KIR3DS1, CCL5, DGKZ,
WHRN, AKAP5, RAB27A, WIPF1, MLC1, FTH1P22, PRKCH, RASGEF1A, PIP4K2A, P2RY11, SEC31B, DOCK3, GZMM, PIK3R1, LGALS9C, CLDND2, HEATR9, KLRG1, CDHR1, SLC34A1, PRSS33, PRDM16, TBX21, AKR1D1P1, ADGRE5,
PYHIN1, RP11-277P12.6, CD247, SOX2, ODAD2P1, SIRPG, AOAH, SLFN13, ADARB1, PPAN-P2RY11, TRDV1, KIR2DS3, BTN3A1, USP28, XKRYP7, ITPRIPL1, NELL2, ABHD17AP6, SIRPB3P, LRIT2, DENND2D, CCL4L2, TRAV1-2, TRERF1, TMEM178A,
SLA2, RTP5, RP11-357E16.1, TRAV24, KRT17P8, CNOT6L, JAKMIP1, KIR2DL2, SLC25A53, HBD, KANSL3, PDE3B, PARP8, CD244, PTGES3P2, ITGB2, LBH, GPRIN3, SLFN14, TRAF1, BTN3A3, SPATA13, RNF125, IGDCC3, ITGAD,
C4orf50, EDARADD, CA1, WNT8B, XKRY, ASTL, GML, PSTPIP1, LPIN2, CRTAM, PREP, TRGV5, GFI1, IL12RB2, CCR5, RMP64, CCL4, SLC75A1, HMGB3P32, DUSP2, SYTL2, RORA, FAM131B, DRD3, RP13-93L13.1,
SLAMF6, PITPNC1, NRBF2P2, EIF1P4, COLGALT2, USP44, CRYGD, KIR2DS1, HBB, ITK, CCL3L3, LCP2, GIPR, SLC7A5, RASSF5, CYRIB, PRY, LPAR3, RORB, SLFN11, GBP6, LAG3, KCNQ5, PDE4D, CD8A,
SOD1P3, RASGRP1, NTRK1, WNT1, PRDM1, PRSS21, TRBV10-1, PRYP1, EZHIP, ZFYVE28, RNF166, MRPL10, GBP2, KLRC2, TRBV6-8, TSEN54, KIF21B, GNGT2, HSPA8, TSHZ1, ZBTB2, LMO4, PTPN22, CLIP4, ITGAL,
HSPE1P18, RASA2, TRBV6-3, TRBV6-4, SVOPL, LTK, PTPRC, NKG7, KIF5A, CERKL, REG4, SACM1L, GZMH, GBP5, PLAAT4, ZNF655, CD2, RPL7L1P8, NTNG2, TRBJ1-4, MSL2, PRF1, ITGA4, PRSS57, CD7,
AREG, E2F3, CUL1, ARHGEF3, PPM1M, PPP2R5C, TC2N, IQGAP2, HENMT1, SYNPR, ZAP70, RBL2, PPP2R2B, DENND1C, CCL3L1, OSBPL7, ABCA2, HLA-F, HLA-A, ADAT2, IGLV3-13, BMP7, TERF2IP, APBA2, KIR2DS4,
HCG4, SLAMF7, ABHD17A, AC007742.3, ELOCP26, ILDR2, PTGER2, ZFP36L2, EVL, IGLV3-12, ARL4C, IL2RB, LGALS9B, B2M, AKNA, CTB-127M13.1, RP11-432I13.5, RP11-403I13.10, ATP1A3, PROKR2, GPR171, TMEM71, PVRIG, HSP90AA1, ITGAE,
PRKCQ, SPOCK2, VDAC2P2, DIP2A, RP11-397J20.1, IGHJ2P, DOK2, TBKBP1, SLC14A1, RP1-130L23.1, TRBV7-9, PLCXD2, RP11-748L13.7, RP4-673D20.4, BICDL1, GBP4, TIGIT, RALGDS, SFMBT2, RPL22P5, NDUFA5P10, TRGV10, FOXD2, ARAP2, SYT6,
KLRF1, KIAA0319L, HMGN4, ZDHHC18, TEX56P, RINL, TPT1P7, TRAV19, TTC16, RASSF1, MATK, IRAK4, CASP8, APOL6, RPS6KA3, IL17C, PPM1B, PTGR3, SCDP1, ARF6, CASP1, TRAV27, PRR5L, CD160, AMER1
